Disease: Bursitis
Species: Homo sapiens
Database: DisGeNET, all sources
UMLS: C0006444
Class: Disease or Syndrome

Score 0.1 to 0.3 (1):
AEBP1

Score below 0.1, mostly text-mined (11):
MT-CO2, PTGS2, MTCO2P12, IL1B, IL6, MMP1, MMP9, MT-CO1, PTGS1, CXCL12, MIR29A
